Organism: Candida dubliniensis CD36
Source: Gene Ontology annotations
Aspect: molecular function
Evidence codes: IEA electronic annotation

Genes annotated directly (1):
- CD36_29460: enables, IEA

Further genes annotated to more specific terms (5):
- CD36_61240 (uncharacterized protein)
- CD36_35075 (uncharacterized protein)
- RMT2 (protein-arginine N5-methyltransferase)
- HMT1
- SET2

GO term: protein methyltransferase activity
Catalysis of the transfer of a methyl group (CH3-) to a protein.
Identifier: GO:0008276
Synonyms: protein methylase activity
Parent terms: is a methyltransferase activity; is a catalytic activity, acting on a protein
Child terms with annotated genes: methylated-DNA-[protein]-cysteine S-methyltransferase activity (1); protein-arginine N-methyltransferase activity (2); histone methyltransferase activity (1); protein carboxyl O-methyltransferase activity (1)
